TG(20:1(11Z)/22:5(4Z,7Z,10Z,13Z,16Z)/22:1(13Z))
Homo sapiens, Harmonizome dataset HMDB Metabolites of Enzymes

Link: http://www.hmdb.ca/metabolites/HMDB50720
Set type: metabolite
Association: protein-metabolite associations by manual literature curation
Measurement: association by literature curation

Genes (34):
- APOA1 (apolipoprotein A1)
- APOA4 (apolipoprotein A4)
- APOA5 (apolipoprotein A5)
- APOB (apolipoprotein B)
- APOC3 (apolipoprotein C3)
- APOE (apolipoprotein E)
- CD36 (CD36 molecule (CD36 blood group))
- CEL (carboxyl ester lipase)
- CES1 (carboxylesterase 1)
- CETP (cholesteryl ester transfer protein)
- CPT1A (carnitine palmitoyltransferase 1A)
- CPT1B (carnitine palmitoyltransferase 1B)
- CPT2 (carnitine palmitoyltransferase 2)
- DGAT1 (diacylglycerol O-acyltransferase 1)
- DGAT2 (diacylglycerol O-acyltransferase 2)
- LIPA (lipase A, lysosomal acid type)
- LIPC (lipase C, hepatic type)
- LIPE (lipase E, hormone sensitive type)
- LIPF (lipase F, gastric type)
- LIPG (lipase G, endothelial type)
- LPL (lipoprotein lipase)
- MGLL (monoglyceride lipase)
- MOGAT1 (monoacylglycerol O-acyltransferase 1)
- MOGAT2 (monoacylglycerol O-acyltransferase 2)
- MOGAT3 (monoacylglycerol O-acyltransferase 3)
- MTTP (microsomal triglyceride transfer protein)
- P4HB (prolyl 4-hydroxylase subunit beta)
- PLB1 (phospholipase B1)
- PNLIP (pancreatic lipase)
- PNLIPRP1 (pancreatic lipase related protein 1)
- PNLIPRP2 (pancreatic lipase related protein 2 (gene/pseudogene))
- PNPLA3 (patatin like domain 3, 1-acylglycerol-3-phosphate O-acyltransferase)
- PNPLA4 (patatin like domain 4, phospholipase and triacylglycerol lipase)
- SLC27A1 (solute carrier family 27 member 1)
